# SIX3 (SIX homeobox 3)

Organism: Homo sapiens
Source: ChEA3 tissue library, adipose
Content: genes co-expressed with the factor in samples of this tissue

Co-expressed genes (300):
TRIML2, NEDD8-MDP1, DMC1, RPS7P4, DPPA4, TIPIN, CTC-338M12.13, RP1-159M24.1, RPL37P23, RP11-176H8.3, RP11-244J10.1, RPL14P3, RP11-386M24.4, RLIMP2, EFHC2, DPY19L1P2, PPDPFL, SHISA7, ABC13-48559800H2.1, CHST6, FTH1P20, HFM1, PIPSL, AC006014.8, TNRC18P1,
DPF1, SLC4A1, RAB12, NEURL1, RP11-475C16.1, HEY2, CDCA3, RP11-402K9.1, A2ML1, HSP90AB3P, CFHR1, RP11-73B2.6, SLITRK2, NRBF2P3, KLHL4, BATF2, TMEM17, RBBP5, CEACAM3, SNX11, HS3ST1, RABEPK, CHRNA7, ATXN7L2, CYP4F11,
PTGDR, GS1-114I9.3, ZFP2, ZFP30, POLR2J4, EEF1A1P6, MAFF, ACVR2B, RPS23P8, ASTE1, RP11-452N17.1, GCOM1, CH507-9B2.9, TTC39A, RAD52, ZNF566, RP11-507K12.1, RP13-104F24.3, TMEM186, EFNA5, DSTYK, CMC1, TUBB2BP1, TIMM8A, ZNF792,
SLC35D1, ZNF71, MON1B, AC093616.4, HERC2P4, MACROD2, ARG2, DUOX1, FBXL17, FAM149A, CRACR2A, PPOX, MARVELD2, TIFA, MCOLN3, RGPD8, ALKBH2, ZNF419, LA16C-306E5.2, RBM38, SLC30A7, DCUN1D3, RP11-154D6.2, BROX, SENP2,
INTS6, EEF1AKMT3, PDGFA, ANAPC10, MAEA, CD47, NPM1P14, TWIST1, ZNF345, CRADD, TBC1D10C, ADCY10P1, TRPM4, CARD16, PPM1N, UBTFL9, GJD2, RP11-628J14.1, HMGN1P14, RP4-569D19.5, RPS3AP46, SPATA4, PCNX2, RP11-473P24.2, RP11-93O17.2,
PHETA1, KIAA1210, RP11-334E6.2, RPS2P45, GPR35, RP11-43P5.1, PCDHB1, AC091493.1, PAK3, FN3K, ZNF66, CELF4, SHOX, USP28, RP11-350G24.2, GPR85, LLNLF-187D8.1, MS4A10, RP11-480O10.2, FGF18, PGF, ZNF578, BCDIN3D, CNKSR2, RPGRIP1,
RIPPLY3, CELF5, CTD-2062F14.2, SPATA17, RAD51C, GRM3, CDH6, RASSF9, GBP1P1, ELAVL3, MARVELD3, KCNJ3, CYCSP35, TRMT6, ASB15, HNF1B, FAM234B, ZNF280B, SDC3, RP11-113I24.1, TPM3P9, CFAP157, SLC60A2P1, ACOT9, STRIP2,
COA6, ZNF527, MIR1915HG, TOR4A, LANCL3, SLITRK5, SYT14, SHISA2, ERCC4, ZNF253, TRIM72, FGF8, CCNI2, PRRT2, TOX4, CDC42SE1, CTSLP2, PCDHB9, B3GAT2, ZNF284, AC073055.2, RNASEH2B, CDH7, PGBD4, LRRC4C,
PITX1, SULT1A1, CACNA1A, RP5-994D16.11, ADH6, CTD-2369P2.10, MYOG, ZNF414, CPEB1, DCLRE1C, LRRC37A, STK31, CDKL1, ZNF70, MPZL3, CPNE5, KXD1, WNT3, RP11-38O23.4, SLC25A48, PPIL6, ANKS1B, C16orf54, PARD6B, GABBR2,
BTBD9, CHST15, MIA2, SYT12, GDPGP1, EFR3B, CCR4, HES7, DPP6, ZNF100, KCNMB4, SKIDA1, RUNX3, SLC15A1, AMER3, MYO15A, CNR2, EMX2, MMACHC, ALG14, MYO3B, ZNF688, RSRC1, SLC26A4, AFMID,
GRIN2A, SLX4IP, TIAL1, DPF3, LGALSL, GPATCH2, RP11-354K4.1, SCUBE1, DNMT3A, FAM110B, CD3G, HEPACAM, PIGX, GINS4, RND2, CLDN18, SUZ12P1, TIMM50, RNASEK-C17orf49, SYCP3, MOGAT3, OSBPL6, AC000367.1, NTNG1, TNFRSF13C,
U2AF1L4, PPIAL4G, GALE, TMTC4, KBTBD7, ZBTB20, ONECUT2, MTHFD2P1, PCSK6, CHST5, TESPA1, SAMD12, ZNF570, CYP1A2, SHROOM1, HAUS5, SLC3A1, FAM76A, TRIM59, RP11-217O12.1, ZNF268, IL5RA, TRIM41, LINC02210, PTGIR
